Organism: Mus musculus
Source: miEAA, GO Annotations indirect mature

microRNAs (12):
mmu-miR-3112-5p mmu-miR-9-5p mmu-miR-128-3p mmu-miR-150-5p mmu-miR-130a-3p mmu-miR-130b-3p mmu-miR-26a-5p mmu-miR-223-3p mmu-miR-376b-3p mmu-miR-301a-3p mmu-miR-202-3p mmu-miR-5135

microRNA set: positive regulation of T-helper 1 cell differentiation (GO:0045627)
